Organism: Homo sapiens
Source: miEAA, miRPathDB GO Biological process mature

microRNAs (2):
hsa-miR-148a-3p hsa-miR-487a-3p

microRNA set: motor neuron axon guidance
